GO term: GTPase activity
Species: Xenopus tropicalis
Database: Gene Ontology annotations
Description: Catalysis of the reaction: GTP + H2O = GDP + H+ + phosphate.
Identifier: GO:0003924
Parent terms: is a ribonucleoside triphosphate phosphatase activity
Child terms with annotated genes: G protein activity (72)
Aspect: molecular function
Evidence codes: IBA biological aspect of ancestor; IEA electronic annotation; ISS sequence or structural similarity

Genes annotated directly (4):
- ran (RAN, member RAS oncogene family): enables, IEA; ISS; IBA
- srp54 (signal recognition particle 54kDa): enables, IEA | contributes to, IBA
- entpd7 (ectonucleoside triphosphate diphosphohydrolase 7): enables, ISS; IEA
- arl1 (ARF like GTPase 1): enables, IEA; ISS

Genes annotated directly: enables, IEA; IBA (156):
42sp50, agap1, agap2, agap3, arfrp1, atl1, atl2, atl3, cdc42, cplane2, cracr2a, diras1, diras3, dnm1, dnm1l, dnm2, dnm3, eef1a1, eef1a1o, eef1a2, eef2, eef2.2, efl1, eftud2, gbp1,
gbp3, gbp4, gbp5, gbp5.2, gbp7, gfm1, gfm2, gna11, gna13, gna14, gna15, gnai1, gnai2, gnai3, gnal, gnao1, gnaq, gnat1, gnat2, gnaz, gnl1, gpn1, gspt1, hbs1l, hras,
ift27, krasl, LOC116407627, LOC116407652, LOC116408406, lsg1, mfn1, mfn2, mmaa, mras, mtg2, mx1, nras, opa1, rab11a, rab11b, rab11b.2, rab12, rab13, rab14, rab18, rab19, rab1a, rab20, rab21,
rab22a, rab23, rab24, rab25, rab26, rab27a, rab27b, rab28, rab2a, rab2b, rab30, rab31, rab33a, rab33b, rab34, rab35, rab35l, rab36, rab37, rab39a, rab39b, rab3b, rab3c, rab3d, rab40b,
rab40c, rab43, rab44, rab4b, rab5a, rab5b, rab5c, rab5d, rab6a, rab6b, rab8a, rab8b, rabl2b, rac2, rac3, rala, ralb, rap1a, rap1b, rap2a, rap2b, rap2c, rasef, rasef2, rheb,
rhebl1, rhoa, rhoa.2, rhob, rhobtb1, rhobtb2, rhoc, rhof, rhog, rhog2, rhoh, rhoj, rhoq, rhot1, rhot2, rhou, rhov, rit1, rnd1, rnd3, rnf112, rnf112.1, rnf112l.2, rragc, rragd,
rras, rras2, sar1a, sar1b, srpra, XB5873314

Genes annotated directly: enables, IEA (97):
gem, rnf112.5, LOC100488596, arl15, rasl12, gnas, arl11l, tubb6, tufm, rac1, arl8b, arf1, arl10b, rnf112.3, rab32, rab38, arl13a, rab29, arl5b, arl5c, LOC116408029, rab10, nkiras1, rergl2, rab10l,
arf3, dnajc27.2, MGC75872, tubb, rem1, trim23, LOC116407653, rasd1, arl4c, tubb3, gbp6, ras-dva2, rergl, arl8a, arl11, arl6, gtpbp2, rem2, LOC108645351, eefsec, arf11l.2, rasl10a, rasd2, tubb4b, arl3,
guf1, nkiras2, rab15, arl3l2, gtpbp3, gbp6.2, arl5a, rab9a, drg2, arl4a, diras2, tubb2b, arl9, zng1b, arf6.2, arhgap35, tubb1, rab3a, arhgap5, arl2, rasl10b, gtpbp10, drg1, arl14, XB5824245,
arl13b, rasl11b, arf4, tubb4a, eif2s3, eif5b, rerg, arl16, rnf112l, kras, rab9b, LOC116412379, rasl11a, arf6, rab7a, rab7b, mtif2, rrad, ras-dva1, arl10, gtpbp1, rnf112.6

Genes annotated directly: enables, IBA (26):
bms1, gimd1, gpn2, gpn3, gtpbp4, LOC100124772, LOC100495160, LOC116407644, MGC145306, mtg1, rab41, rnf112.2, rnf112.4, rraga, septin10, septin11, septin12, septin2, septin3, septin4, septin5, septin5.2, septin6, septin7, septin8,
septin9

Further genes annotated to more specific terms (1):
- rabl3 (RAB, member of RAS oncogene family-like 3)
